PRRX1 (paired related homeobox 1)
Homo sapiens, ChEA3 tissue library, osteoblast

Content: genes co-expressed with the factor in samples of this tissue

Co-expressed genes (300):
MDFIC, RP11-266L9.6, OLFML1, SCML2P2, HDAC4, ARHGAP21, ZNF664, TMOD3, SHISAL1, CNTNAP2, RP11-266L9.3, PTPRG, LURAP1L, GHR, PDE7B, MN1, MSX2, PRKD3, EYA4, SYNDIG1, FLRT3, ZIC1, TMOD2, AUTS2, ZNF521,
KCND3, SIK2, PLPP3, GALNT1, DOK6, SLC2A12, STK17A, GNAL, TMEM50A, FAT4, ZIC4, ADSS2, CHMP1B, TIMP2, PTGER4, ROCK2, FOXC1, USP25, DNAH10OS, SLC5A9, RNF13, RANBP9, KAZN, PDE8A, LCMT1,
ALCAM, TGFB3, KLF3, VWA5A, MROH9, CHRD, KLHL13, KIAA1217, SESTD1, RBMS1, KIFAP3, GABPA, LMX1B, STK24, ALDH3A2, SLC7A11, CTBP2, UBTD2, GUCY1B1, C11orf87, HS6ST1, ZMYND11, SPTLC3, TEX36, EPHX1,
RAB30, CMKLR1, PABIR1, JAK2, CXXC5, INSYN1, S100P, CYYR1, TRPA1, TRABD2B, GAREM1, RNASEL, SH3RF3, PLXNA4, ABCC1, SEC22C, AHR, ARHGAP17, SLC23A2, PABPC5, PPEF1, BMS1P3, PCSK9, IGF1, TEAD1,
CYBRD1, FOXP2, KIF28P, CRTC3, KDM1B, ST6GALNAC2, WASL, CPT1A, CACNA2D3, SLC30A1, FXYD1, OLFML3, FAM110B, PAX1, ABCC2, CGGBP1, MEGF9, CYP1B1, FGF18, SOX6, IL18RAP, ADD3, ZNF214, RCBTB2, EDNRA,
RP11-96C23.11, MID1, CDC50B, CRISPLD2, SMTNL2, PCDHGB7, EGFL6, ATP5PBP5, KLF4, SETBP1, SNX21, VPS36, KLHL42, IL18R1, TOX, LRRC8D, PLSCR4, ZC3H12B, HGSNAT, FLRT2, IGFBP5, PPP2R1B, MYLIP, CAMK1D, GMDS,
OLFML2A, C6orf89, ANKRD50, PLXNA2, HEATR5A, ADCY2, C5, RP11-835E18.4, CBX3P2, DNAH10, CEP68, ARHGEF12, ZNF621, IRX4, PIGK, HMCN1, LATS1, RP3-468K18.7, PLEKHM3, CCNI, WASF2, SMIM14, NFE2L2, LAPTM4A, NAB1,
NEO1, TSPAN11, IGF1R, SULF2, INO80, STAG1, SLC12A1, JAKMIP3, MYLK4, NEK1, NQO1, EGFR, PEAK1, CAMSAP2, ULK2, ARHGAP23, FNBP1, SDHDP6, RP11-310H4.6, RP11-1042B17.2, DESI2, SLC25A43, NGEF, GLCCI1, ANK2,
TMEM43, UGDH, COL14A1, RAB7B, FAM8A1, CHPT1, SLC1A7, ZNF592, FGF7, TRAM1, ZNF501, LHCGR, ZFAND4, PDGFRB, RDX, LMBRD1, NPR3, ZBTB14, PRDM6, PGAP1, SIPA1L2, ZNF34, FBXL7, IFT38, LEPR,
PXK, PLCE1, ZNF507, ZNF704, SH3D19, TUBBP6, PER3, MACO1, BEND6, LHFPL6, EMC2, WIPF1, PTN, MROH8, ZMIZ1, GAS1, RSPO2, LDB2, ELK4, RSL24D1P11, FZD7, GUCY1A1, RADIL, XPOT, RAB31,
NOD1, SLC30A4, MBP, ARHGAP28, SGMS1, CYTH3, KBTBD7, PPM1A, NR1D2, PSAT1, RALGPS2, ZFP91, MIA3, PKDCC, FRMD4B, LHFPL2, DSTYK, TFAMP1, CDC42BPA, SESN3, FGF9, ARHGAP5, MAP3K3, INSRR, STON1,
ZBED3, BASP1, MAN2A1, FAM135A, IFNGR1, ZNF503, ZNF181, TTYH2, SIX2, ECM2, NPAS3, ELN, WDR35, LRP4, AHNAK, ADIRF, SLC38A2, ZNF615, UNC5D, IDE, WNT2B, PIWIL4, GPR161, NFIX, PALM2AKAP2
